Organism: Homo sapiens
Source: Enrichr library PFOCR Pathways 2023
Set type: genes read from a pathway figure of a published paper
Resource: https://pfocr.wikipathways.org/

Genes (14):
ENO1, ENO1B, GAPDH, GAPDH-PS15, HK2, LDHA, MYC, NADK, PFKFB2, PFKL, PGAM1, PGK1, PGM2, TKT

Gene set: PMC7697684 F5
Study: PMC7697684
